hepatocyte growth factor binding
Gallus gallus, Gene Ontology annotations

Binding to a hepatocyte growth factor.

Identifier: GO:0036458
Synonyms: HGF binding
Parent terms: is a growth factor binding
Aspect: molecular function
Evidence codes: IEA electronic annotation

Genes annotated directly (1):
- SRPX2 (sushi repeat containing protein, X2): enables, IEA
